# POU5F1 (POU class 5 homeobox 1) (part 5 of 9)

Organism: Homo sapiens
Source: GTRD 20.06
Method: at least one ChIP-seq meta-cluster of the factor in the promoter, -1000 to +100 bp from the transcription start site

Bound genes, continued:
SCEL-AS1 AC090409.2 FCN2 ENSG00000221406 RTF2 PDK3 ENSG00000229782 TCEAL4 ENSG00000204072 YLPM1 RNU6ATAC20P LIMS2 RNA5SP456 AC007272.1 CCDC73 ENSG00000271707 ENSG00000249679 LINC01738 MIA3 RPL23AP51 COX7B AC083880.1 LINC00652 ABHD6 ZNF45
SLC48A1 HK1 SREK1IP1 CCNA2 GRID1-AS1 PRKD3-DT AL354979.1 ENSG00000260469 PDCD2P1 LRRC37A5P GLUD1 SNHG19 AL691432.2 OTOP1 PNPLA8 UBE2H METTL18 RN7SL788P CCNYL2 MARK2P7 ENSG00000230955 TRMT1 CD300C EIF3L LINC02125
NCAM1-AS2 HUS1B AL512598.1 MIR615 TNFRSF11B ENSG00000225839 ZNF440 LOC105375992 PTK7 ZNF213 MARCHF2 AL162231.2 TMEM209 CCR3 ZNF670 NRF1 TRBV29OR9-2 TAF6L ENSG00000231302 CNTN3 DZANK1 ESD SPAM1 GPI C1orf35
AC008549.2 ENSG00000223455 BAALC ENSG00000271190 IL16 RARS1 GSTA4 ZNF473CR FOXJ1 FOCAD VSIG10L FIGNL2-DT EPHX2 AC090517.2 AC008687.2 TMED5 MRTFA PRRT3 NDUFA6-DT LINC00661 MYCBPAP DYNLL1 GDPD5 SPIN2P1 TBC1D9B
ENSG00000269646 HS6ST1 CFAP68 ENSG00000279650 CEP128 ANO3 UQCRB-AS1 ZNF239 ENSG00000259003 ERAS AC008877.1 SEC24C NPPB ENSG00000248118 CAPZA1 ZNF827 ENSG00000268784 NT5DC3 TMEM154 ENSG00000179420 CLCN7 RNU6-141P CASC20 LINC01788 ENSG00000252136
STAG1-DT CENPK SNAPC4 DUSP11 IKZF4 AC005544.2 NAGA ZNF81 LOC124900193 FABP5 RHBDF1 RNF121 UBE2D1 ENSG00000227262 GPC4 BOLL TPBGL PPP1R17 ENSG00000249572 AC126763.1 WHAMM USP34-DT ENSG00000231711 ENSG00000280233 EEIG2
AL137798.1 ALDH4A1 FNDC1-AS1 ANKRD13D CHP1 ZNF319 LAMA3 NDUFA11 NOP35P1 MTCL1 IL10RA ELOF1 CATSPER2P1 STX8 AC084357.2 WNT2 TAF6 CLUL1 ZNF700 RN7SKP284 HIVEP3 GLRX3 WNK1 RN7SL69P TF
HSPA5 RPL6P19 FGF4 LINC01169 AC007223.1 WWOX IZUMO4 QTMAN-AS1 ZZEF1 WSB1 NPL ENSG00000253493 SPTBN2 CPLANE2 ENSG00000255734 ENSG00000236712 AC130415.1 AC008972.1 GPR141 ENDOG AC084082.1 AC091891.1 FAM163B TPCN1 RAB31
AC026191.1 ENSG00000258633 ENSG00000235491 ENSG00000214405 ENSG00000233483 ENSG00000243766 LRSAM1 ENSG00000254483 LINC01251 SLC38A6 TMCO6 MIR1231 HNRNPK KDM6B ENSG00000235616 MTNR1B MT1IP MFSD8 EPS15-AS1 RN7SL28P HPDL RABIF KBTBD11-OT1 GIMAP5 Z93241.1
PGAP6 TBC1D10C RNU6-675P NEFM TMEM109 AP001453.2 TMED10 RAB11FIP3 LINC01627 ENSG00000279199 ZNF358 HMCN1 LINC01356 NOXA1 HSP90AB7P TFAP2C LHX2-AS1 ENSG00000228572 RN7SKP129 AC107993.1 PTPRG-AS1 PGPEP1 PCBD1 CDH24 SLC30A6
TMUB1 ENSG00000276530 ATP5PF ARPC5L ENSG00000224486 HSPA13 FLACC1 CDS1 RPL35A ENSG00000197692 ENSG00000225806 ENSG00000258999 DDHD1 RN7SL547P FBXO38 SPOCK1 ENSG00000248999 LINC01707 SYTL2 AC243585.2 ONECUT2 HINT1 ZNF107 STX6 AL139420.2
LAD1 NDFIP2 STK11IP RPL35P6 WDR12 FAM222A ENSG00000240634 PEX16 HOXB3 AL121839.2 PORCN ENSG00000238755 MARVELD1 ZNF219 AC092620.2 TMEM213 SPATA24 CHMP1B ENSG00000276074 MIR8089 KIFC2 ENSG00000137843 LINC01203 RAB36 ENAH
HSPB1 NDUFS6 ENSG00000234336 SNORD14D PROC ARHGAP19 AL513314.1 SCART1 RPS5P3 SLC49A3 AL451137.2 PRPF39 SLC25A35 SLIT1 CPA4 TRBV26OR9-2 RRP15 PAX4 ZBTB18 DOCK10 Z98752.4 NPIPB8 ENSG00000224556 ENSG00000226239 AL139099.4
CBLL1 MIEN1 TMEM64 AC090617.2 TMPRSS11D AC099786.1 DESI2 ENSG00000257319 CDH6 VPS51P1 PRKAR1A GCC2-AS1 RPLP0P3 AL355297.3 RN7SL357P AC003986.3 RNF146 WFIKKN1 RASSF4 ACADVL RNU6-692P ENSG00000262304 RBFA LDAF1 MRPS9
RNA5SP357 SLC12A6 HAND1 RPL8 EMB CRLF3 ENSG00000259678 VPS8 GNRHR2 AC121761.2 RPS2P1 MEGF6 AC104662.2 CEP152 ENSG00000223897 ZNF266 ETV1 CNGA1 PLPP6 PIP5KL1 BEAN1 MIR532 PLEKHA8P1 PARP1 ADGRV1
ENSG00000182965 RN7SL176P AC126696.1 ENSG00000231292 ENSG00000196266 RAB5IF CGGBP1 AC051619.6 ENSG00000280355 DLAT MYO3B-AS1 ENSG00000277966 C7orf25 QDPR CBLL1-AS1 WDR86-AS1 AC008278.1 ATP6V0A4 MBD3 AC008667.3 VN1R68P LINC02043 AL513218.1 TKTL1 ATF7
LRTM2 NUP50-DT PTGIS AC103853.2 KDM3B RAB37 ELF3 STX18-AS1 ENSG00000266950 ENSG00000279048 LENG8 PLD5 MYH10 MAP4K3 MIER2 POPDC3 CTF2P FAM221A RTL8B ARHGAP18 ENSG00000241026 DCAF1 PRMT1 ENSG00000199786 BRK1
PDCD2L EDNRB VMAC TTTY14 PCYOX1 CHD3 PAPLN ADAMTS3 DUOX2 MTERF2 LINC01837 EXOC3L4 ALYREF IFI6 NCAPD3 TMEM233 ENSG00000250711 FBXL19-AS1 TIPRL FKBP3 FEM1C CCDC6 ADPRM UCN PARP8
CASP3 LMTK1 RIMKLA TUSC2 ENSG00000228415 ADI1 HAUS1 AC100775.1 KLKB1 ENSG00000276067 RFX3 SRSF4 ENSG00000234648 PDPR DYNLT5 PRKRIP1 ENSG00000258017 MSX1 GPR135 IFNAR1 ENSG00000254985 SULF1 ENSG00000267147 HECTD3 AC008060.4
ENSG00000280168 KLHL7 LINC01864 SLC36A1 GRIA3 TRAV12-1 PDZRN3 ENSG00000224579 RPS16 ZBTB5 CD55 CFAP20DC IGSF3 AC011474.2 LINC01990 LOC124900476 FOXI2 MIR1253 PLEKHH2 LINC01946 ENSG00000280222 ARMH1 BX322559.1 ZNF365 ATP5MF
H2AC20 POLD3 RPL35 MACC1-OT1 SCAF4 MOSPD3 LINC01920 PCDH10 MCUR1 ARPP21-AS1 RNU6-1160P GCSAM PYM1 BEND4 DENND11 LINC02323 ENSG00000232903 MAPK8IP2 LRIG1 AF001548.2 ZNF280B AC063943.1 CTHRC1 F8 PROK2
ENSG00000249599 SNX3 PARVB SLC30A10 ARIH1 GABRB3 METRNL CTTNBP2 NAMPT RRAGB RN7SKP276 IL1B ZNF385D MRPS18A PTPRJ DANCR RPL21P112 TRA2A LINGO1-AS3 RTCB LRRC32 AC092757.2 PROSER3 TLR1 RNU6-416P
RGS7 OGA SLC4A3 MAPK8IP3-AS1 ENSG00000236172 ENSG00000273904 LINC01149 ATG13 ATP2B1-AS1 AL137076.1 ENSG00000246334 CDKAL1 SLC35A3 AC023051.1 PLOD2 DESI1 MIR5683 ENSG00000247844 WDR35-DT CSF1 PYDC2 SNORD2 MTCYBP19 MYCNOS ZNF470
G6PD FAF2 EXTL1 CAPN13 ENSG00000226570 TSLP ZNF114 ZNF311 PSME3IP1 COX7B2 MIR6745 RYR3 DHX30 RNU6-56P CEBPB-AS1 YWHAQP7 DMKN ENSG00000214265 ENSG00000184012 TNFRSF14 MIR6720 HSPB6 NEPRO-AS1 HYPK DUOXA1
WWC3 RIPPLY2 ZIC4 NLGN2 LOC122526780 LOC105375747 DTNB ENSG00000262660 PTPRT-DT DIRC3 SLC1A2-AS2 MIR383 AC023442.3 RNA5SP527 LINC01962 NAA60 FAM86EP ENSG00000216913 ENSG00000255339 LOH12CR2 AC076968.1 AC010969.1 AHCYL1 FASTKD5 ZNF791
UCHL3 PCNX3 GADD45B C1QTNF3 DMTF1-AS1 RNU6-528P ENSG00000228909 TRMT5 ENSG00000145979 MRPL3 SRPK1 AC020551.1 HACL1 AL137026.1 NKAPL ENSG00000271022 TMEM41A GNAO1 EML6 LINC02102 C1orf21 TLNRD1 CRYZL2P-SEC16B SLC39A13 ENSG00000279539
USP9X ENSG00000272980 ATP8B5P BTN2A3P ENSG00000199975 SPC25 LAG3 ZNF273 ZFYVE16 ENSG00000270780 LOC124900492 CCNG1 ITGB2-AS1 SLC6A4 ABRAXAS1P1 ATP1A3 RNU6-1190P CNTNAP2-AS1 MYCL-AS1 ENSG00000257935 C20orf144 DAPK2-AS1 CD19 RNU6-539P ENSG00000259564
AQP9 ALDH1A3-AS1 TMED6 KMT5AP2 FEZ2 NDUFA3 AL033528.2 NISCH GLRX3P1 ENSG00000269896 AC017100.1 OR5AS1 PPP4R1 MIR4999 RPS24 BRF1 TRIM35 LINC03014 INSC UMPS BBOF1 CCDC171 DLX3 RND2 BAZ1B
AC005013.1 TARBP2 AP005264.1 OR1AB1P ITGB1BP1 ENSG00000278013 RTBDN MIR3684 SNX9 C16orf95 ENSG00000278193 SPATA18 LEPR Z83843.1 EHD2 NCMAP CXXC4 ENSG00000242814 PPIF LNCOC1 KCMF1 ICA1 ENSG00000205360 MRPS22 STAC3
C17orf100 SYT1 ENSG00000177738 ELAPOR1 DCBLD1 RNU6-342P MAPK13 COBL HSD17B14 LBX1-AS1 ENSG00000261071 ENSG00000267506 PDE11A GTF2F1 RPS5P6 BLOC1S2 ZMAT2 STAT4-AS1 MIR5689HG BRAP VIPAS39 ADD3-AS1 ZSCAN25 LRRC4B LINC02288
SCYL1 VRTN STING1 GJA3 ENSG00000267874 LINC00343 SLC23A1 ENSG00000275386 ME2 OTULIN-DT TRBJ2-2P CA2 ENSG00000265028 AL049747.1 NHLRC1 ENSG00000226386 SNAP25 BAX PLA2G4E-AS1 PA2G4 SGCA TTC39A-AS1 PEX5 ENSG00000229931 MIS18BP1
BTRC SUPV3L1 CCDC30 CEP162 SLC9A4 ATP6V1H MRPS17P3 HLX-AS1 COL17A1 SAFB2 MTERF3 FLJ16779 ENSG00000280916 RBL1 CHKA NACC1 SLC26A5-AS1 SGSM2 IL4R SORL1 PKP2 CMTM4 MCF2L2 KATNBL1 SUFU
CDKN1A ABCA6 TMEM183AP6 ENSG00000234713 RPS10P8 PDGFA-DT TMEM242 UBE2V2 MIR4530 TMEM201 AL139412.1 NFXL1 ARAP2-AS1 UBE2Q2 AC005323.1 EDC3 ENSG00000269303 ZNF134 SCUBE1 ELL2 TRMT61B LRRC25 USP17L24 AC027449.1 RNY1P1
ENSG00000267348 FAM229B PFAS ARHGEF19-AS1 ENSG00000279858 PWWP3A ATP5MC1 ENSG00000230101 REEP3 NDRG2 AC025030.2 TNNC2 S100A10 SDF2L1 CDC42SE2 SF1 NME9 SNX10-AS1 AC003101.2 AC114730.1 DOCK6 TAAR4P ENSG00000238287 LOC101929270 MIR1245B
ENSG00000229715 ENSG00000250343 AC018359.1 AF127936.1 ATP5MJ LDB1 PLTP ENSG00000248861 ENSG00000251550 CEPT1 HDDC3 ZNF775 ENSG00000250634 AL121944.1 ZNF148 LINC00500 ABCB1 TRIM16 ZNF407-AS1 ENSG00000255568 TSEN15 ENSG00000266844 ADAMTSL5 DHDDS C1QL2
DDX60 CHEK1 TVP23C-CDRT4 DAG1 PCDHB3 OR9G1 AP000753.1 TMEM191A HPAT5 PHETA1 PRDM1 DNAI4 USP31 ENSG00000237585 SLC26A10P IGF2BP2 ADRM1 MDM2 CD164L2 ZNF75D UFM1 NLE1 LINC03050 FRG1HP ZNF25
AP006248.4 CAPRIN1 AL512649.2 MIR139 AC005786.2 SLC16A12 HLA-DRA SERPINF2 HCK MRPS6 YTHDC1 KRT18P31 ENSG00000251142 MIR432 TOMM5 AC093512.1 CECR3 SESN2 EPN1 ZNF793 DMTN ATP5MK CCDC14 ENSG00000255835 ENSG00000233656
GRK4 PTF1A LOC102724178 ENSG00000215177 H4C1 PCGF3 AC025031.4 ERI1 AP000282.1 KCNK5 UVSSA ELOVL2-AS1 AL132801.1 AC006058.3 ENSG00000233509 GPR176 IGHVIII-67-3 CRHR2 KCND3-IT1 RN7SKP199 IAPP ENSG00000270673 USP6NL AC087277.2 SHISA6
FBXL22 ENSG00000277438 RPL36A-HNRNPH2 BLTP3A ENSG00000213872 PLAUR ENSG00000224701 UNC13C AC055764.2 RN7SL688P RNA5SP125 GMPS RPL37A TMEM175 ECHS1 EVC2 MYCBP2-AS1 ENSG00000283431 AL691403.2 PFDN4P1 RERGL CECR2 FIG4 HSH2D SNORD116-2
WARS2-AS1 LUZP4P1 TENM3 RPL34P26 AL118522.1 RAB39B LINC00681 LOC107984377 OR5H3P SNX10 CTNND2 ACTR1B ENSG00000228328 USP4 SNRPA1 ENSG00000248121 GABRA2 CIAO2B STEAP4 TEX10 CLN6 SMAD7 LOC102724087 MIR3713 ENSG00000236255
LIPG RNA5SP274 BAMBI ENSG00000260173 GPT2 NPHP3-ACAD11 RRAGC ENSG00000271855 HOXB2 H2AC12 INPP5F GPC3 DECR2 AC114489.1 MGA B3GAT3 ABCF2 CEMIP AC099066.1 RNU6-878P LOC107985213 ENSG00000249412 LINC00904 RPS14P1 FUNDC1
OR7A10 AC023043.4 TBX2 LINC03152 AC008641.1 MATCAP2 SNORD25 MFAP1 AC026458.2 RGS10 IPO13 LINC00857 MFAP5 AC025947.1 ENSG00000238221 ZNF608 MIR5188 AC069285.2 ENSG00000236822 CIPC NECAB3 AC009097.2 LZTS3 GNAT3 ZFR2
PHPT1 PGM5P3-AS1 PSMD10P3 IL2RB BPGM AC008622.2 MTCYBP37 PRM2 MICU2 RPS17P6 ENSG00000215380 RNFT2 ATXN8OS XRN2 KCNJ5 PSMG3 ELMOD3 GOT2 LINC01833 FCRLA LMBRD1 ENSG00000225302 NOD2 Z97200.1 TM2D3
AVPR1B-DT PRELID2 ENSG00000241592 PLAAT1 H2BC5 NAA50 CDKN2C LINC02167 LMX1B FGD5 KIAA1143 VPS16 ENSG00000267475 POLR2C PIKFYVE MT1G CSGALNACT2-DT ENSG00000234261 MAPRE3 SMIM7 NCAPG ENSG00000244720 RNASE11 AC116348.3 ENSG00000228350
NEUROG3 ENSG00000261431 PHAX MAP1B ENSG00000244300 HIST1H3B AL158166.1 AC097372.2 DCST1-AS1 JSRP1 ENSG00000224082 EAF2 SUPT4H1 AQP4 ENSG00000267322 GRIPAP1 VSTM2A ITSN2 ENSG00000227014 MIR34B OPN3 MGAT5B ENSG00000225487 KRT73-AS1 PPP1R26
FAM111A LOC124900533 AC008937.1 SLC39A3 RECQL4 HSDL1 PIGK SLC14A2 MESP1 GANC MIPEP HTR2C ENPP7 ATF7-AS1 ENSG00000234690 PRMT2IP SLC38A9 HAVCR1 ENSG00000279637 RNA5SP252 CHD9 SYMPK CHST6 SQLE-DT SPINK5
ENSG00000279043 HSP90AB1 ENSG00000278982 CREB3L2-AS1 MIR7845 TMX2 GORASP1 RBPMS2 BHLHE22 SIRLNT GATA6 MIR3149 TRIM29 IKBKG MKNK1 ZNF571 ALG10B AC116025.2 MIR124-2 TMPRSS4 PARL KRT18P27 SNORD54 SLC9A6 AC113194.1
OCLN LRRC40 HSBP1 MAP2K4 RETNLB ZFTRAF1 ZNF106 NCBP2AS2 ENSG00000244239 MTCO1P12 DZIP1L CALM2 ENSG00000272734 MMACHCP1 LCE3E LGI3 TMX4 LOC729141 MYH6 GTF2H4 LRRC8C CIAO2A MICAL3 CDH1 MTCYBP36
MID2 TMEM120A ITPR3 TAGAP-AS1 LOC100507053 TSPAN8 KRT36 TREML2 MOB4 FRG1FP ADAMTS15 ENSG00000260403 NFASC RIMBP2 NR2F2-AS1 TBC1D22B ENSG00000267858 AL451047.1 EMILIN3 SLC33A2 ENSG00000125514 LRRC47 MARCKSL1 RABGAP1L-AS1 HAUS5-DT
ENSG00000266527 ENSG00000213536 DDIT4L SUMO2P19 LRRC26 PRKAB1-AS1 STARD9 MIR4322 ESR1 CMKLR2 LOC100419318 INO80 ENSG00000206828 FAM227B ENSG00000260714 ENSG00000264860 RPS18P11 KDM4A WDR75 AC051649.1 ENSG00000273299 AL161772.1 ENSG00000234062 ACSBG2 TSPAN15
COMMD9 ENSG00000266981 APOLD1 C19orf84 JUNB CAPS2 CUL1 AL136307.1 ING5 ENSG00000237786 AL049597.2 ENSG00000244361 ENSG00000188365 ENSG00000245694 ENSG00000261457 GDPD3 NOVA2 RECK ANGPTL6 AC117945.1 ZBED3 AC011500.3 PTK6 ENSG00000269118 OR13C9
ZAR1 AL357314.1 PLEKHA2 CCDC62 RHOJ SLC27A6 FPGT RNH1 OGG1 DPM2 RNU6-1195P POLR3F CPT2 MLANA ENSG00000249577 LINC02953 LINC02899 MTND5P3 PECAM1 ENSG00000271063 GIPC2 PGAP4 RNU2-17P ZNF692 ARL15
KCNE5 CABLES1 RN7SKP46 EPC2 ATAD3B ARL2BP RPL23AP11 KLF17P2 SOX11 SRGAP1 AC104825.1 ENSG00000258739 RNF135 DICER1 RAB18 ENSG00000213612 RNU6-575P SLBP RHBDD1 P4HTM TRBJ2-2 TNFSF8 CRY1 ENSG00000258998 SNW1
ERGIC1 ENSG00000267303 MAGED2 ENSG00000235438 DDX31 TXNDC11 ENSG00000231991 MIR563 ENSG00000215447 CCHCR1 ACO1 IL4I1 RPS19 GALNT4 ENSG00000259863 RNF157-AS1 AL139354.1 ENSG00000159239 ODAPH AC079949.1 PATZ1 ACY1 HSD17B10 LCN15 AP000786.1
CD99L2 HASPIN C12orf56 MIR370 LINC02751 RAE1 MRPL22 CSDE1 LINC01619 KCNK1 PSAP FOS FTSJ3 ENSG00000233529 EIF2B2 CDIP1 RBM28 ATP6V0E1 CHMP1A CCDC160 ENSG00000269388 PDXDC2P-NPIPB14P MIR4263 LOC124900282 OCIAD2
ARHGEF3 AL161729.2 NEK2 RPS20 MIR8062 PROS1 MAP2K2 H2AZ1 ADO FEV MIR5191 GANAB TRAV18 ENSG00000258511 ENSG00000253067 RAB8A NAPA ADORA1 TEKT1 ZNF681 RNU6-1043P SEC62 PSMC3 ENSG00000280129 SLC35D3
ENSG00000260174 KDM5C KCNT2 ACSM1 ENSG00000255390 AC093810.1 SGK2 AZIN2 POLR3B NOL4L HBEGF LOC124905176 UBE2U ENSG00000279695 IGFLR1 SRD5A1 CHSY1 SULT1A1 EIF1 CDHR3 PBX4 FIS1 FOXO1 LOC101929494 GOLGA8B
EEF2KMT SLC30A2 FOSL1 MYO1D MUCL1 LINC00165 AC000403.1 AC108673.2 PAQR6 CCDC144CP CDK6-AS1 RN7SL827P ENSG00000279562 ENSG00000232412 NRSN2-AS1 SSTR5-AS1 PAQR9-AS1 PDZD11 ENSG00000269188 TMEM101 RPS26P23 TMEM40 SLC15A2 EXOC6 BOD1L1
NFKBIZ ENSG00000258290 SLC18A3 FAM171B SLC60A1 MT-RNR1 ENSG00000258636 PTGR1 AP000911.1 AC116366.1 DHRS3 FTH1P10 SINHCAF DBI IGHVII-65-1 AL359878.1 TUBB2B RGMB-AS1 AF038458.2 GEM RBM33 RPLP0P12 PCCA SLC25A51P4 DUX4L18
ENSG00000264187 ICE2 ENSG00000250103 FLNB-AS1 C1orf167 AAGAB ENSG00000256591 ARPC2 NBPF1 MIR4449 ENSG00000236643 ENSG00000258404 SERPINB13 RPL3 MIR100HG HTR5A AC092620.1 PTGES IQSEC3P2 WNK2 ENSG00000283156 CANX GIT1 ENSG00000274430 LINC02421
ENSG00000259191 TSLIG2 UBTD2 NECTIN1 ACAP2 AC116021.1 AC135507.1 ENSG00000235586 CDC40 LINC01168 AC009336.1 ASAH1 IQCF5 KCNJ10 MTCO1P9 PATJ BRD2 NUDT16L2P XPOTP1 TNFRSF10A NSG1 RHOG ENSG00000239528 RN7SKP38 CAP1
ENSG00000249741 HS3ST5 AC011700.1 WDR45B TRIOBP MAGEA4 LINC00473 FLVCR2 ZPLD2P ENSG00000260892 CADM2 OXCT2P1 MSANTD2 RRAS AC008667.4 ENSG00000283549 ENSG00000249206 SORCS1 AP000757.2 PRPF18 FABP5P3 AC117386.2 MTND2P18 EP400 AC243547.2
MUC6 LINC01303 ENSG00000232136 BCL2L12 RAPGEF4 ENSG00000238045 STK26 PSMA1 LRRC37B PLK1 ENSG00000259788 LYPLAL1-DT SLC25A4 ANKRD60 TRUB2 C1GALT1C1 RNF207 NCAPH ENSG00000271181 POU3F1 ZNF765 TOMM20L FBLN1 CENPM LOC100422398
ZNF613 APPL2 MIR219B SLC39A8 AC012081.1 DENND6A PRPF4 RPL7AP79 ENSG00000227487 TACR1 RNF44 AL137856.1 AC108488.1 AP5Z1 HAPSTR2 CLCN5 PRRX2-AS1 LINC02393 STX5 C19orf44 ENSG00000224157 TBL1X AC019193.3 TH2LCRR MALAT1
DCLK2 KRT222 LOC100422528 ARPC4 E2F4 U47924.2 RNA5SP193 AP001021.2 IRGM NFATC4 ENSG00000259475 RNF32-DT ALOX12 ENSG00000064489 AC005291.2 ENSG00000279554 MMADHC ENSG00000238055 SH3BP5L FLJ46284 MTCO3P12 ENSG00000264216 KRT42P PDSS1 N4BP2L1
UBE2O ENSG00000198948 SNORD115-15 SEPTIN7 ENSG00000236262 PDE1C PABPC5-AS1 AC004080.1 RNU6-1110P ZNF781 TNIP2 EED ILKAP LOC124904917 CNOT9 LRRC1 AC051619.7 XPNPEP3 DOHH AC089999.1 LOC124902923 ZNF488 PTP4A1 HIGD1A AC012467.1
DDRGK1 ENSG00000241439 DALRD3 LPAR3 ENSG00000255583 ENSG00000229007 WASHC3 MTMR14 CYP4A44P TTLL1 MIR4257 GPHRA LOC124900192 ENSG00000188280 LCDR SLC1A4 BRSK2 GLCCI1 EEF1G RNLS RN7SL683P C7orf78 ENSG00000279373 CRELD1 WSCD1
PCDHB14 OR2G1P AC074183.1 FRRS1L AL512306.3 BAIAP2L2 ENSG00000267395 MSLNL CPPED1 AC009961.1 AURKA ENSG00000278933 ASH1L AC008945.1 TAT RPS26P45 NDRG4 ENSG00000124224 PARP4 UGP2 CTDSP1 ZNF667-AS1 OTUD7B BRWD1 UGDH
LMO7 LINC00664 LOC100130331 PIM2 RNU6-1297P FREM3 ENSG00000237854 AC090409.1 H3C7 LOC100420205 HAGH LOC100422418 Z98742.1 TTC27 LOC124903254 ANTXR2 AF213884.3 MTCYBP20 RABGEF1P1 ZNF695 TMEM243 MYO15A AL590867.1 MRGPRX12P CHERP
RSAD2 ELMO1 USP40 ADH1B DMRTB1 AL500522.1 ERAP1 MIR4482 PYGB AC013549.3 SLC16A9 AC079447.1 MIR4764 SDC3 ATP6V0E2 IGHVII-53-1 MIR6504 AC008050.1 GAB3 ENSG00000279811 CAPN10-DT CSRP2 OR10AE3P ENSG00000259348 APOB
YDJC PHOSPHO1 ENSG00000249745 SAMD4A MORN5 ENSG00000230990 IL17RA LINC02644 SLC2A2 DBF4B MIR7106 MED6 ENSG00000226747 CDK2 PTMA PRLH PLCH1 ABCG5 ENSG00000279725 AC005899.5 MTCH2P3 ZNF574 MIR570 LOC105371143 RP1
LEUTX TMEM107 HDHD5-AS1 CBLIF ENSG00000254119 ETV5 LARP1BP1 CELSR1 NRBP2 CFAP221 AL133342.1 ALB NDEL1 IQCH-AS1 ENSG00000279988 SNORD33 FOXG1 CPEB1-AS1 DNAAF4-CCPG1 ARMC9 TMEM100 ZNF343 ENSG00000266086 ENSG00000250756 HEMK1
RHBDL1 MRPL53P1 DIMT1 RMP24P1 C1orf21-DT RGS12 DHX33 RPSAP1 ENSG00000250349 ERO1B MGC12916 PTER FAM91A1 KICS2 KRABD5 AC104461.1 FAAH SLC25A19 ENSG00000205100 ZNF28 MRPL12 ENSG00000269811 AC007405.2 AC102941.1 AC019130.1
MNX1-AS2 VPS9D1 LOC100420347 PIK3R3 AP001007.2 ENSG00000238164 KHK PNPO SIAE ZFYVE1 RAP2A IARS1 SUN3 FMR1 CCNK AFAP1 ENSG00000218173 ZBTB48 HSP90AB3P COIL PLXNA3 STOM KIAA0825 ENSG00000174840 NKX2-3
LOC105372558 MAP3K1 BAZ2A ZNF414 RPL21P133 ENSG00000223421 RBM14-RBM4 ARAP1 KIF17 IFT22 RN7SL411P TMEM18-DT PRSS21 TCTN3 OPCML AP003174.1 AC097634.2 PMS2 SYNGAP1 DUX4L17 AGPS-DT RUFY4 RALGAPA1P1 CHPF2 STAG2
AL391097.2 AC002480.4 IL17F ACKR2 ZDHHC17 ENSG00000279090 SFMBT1 ENSG00000236816 STUB1 RNU6-1035P CITED1 AC007950.2 TAB2 INSRR ENSG00000186184 RNU6-622P AC008543.4 GPC6 ST13P19 ENSG00000227671 LMAN1L ENSG00000133961 ATCAY ITPKB RN7SL177P
FAT3 APLF RNU6-1047P ZNF460 SCAPER NME1 RN7SL471P SLC38A8 CCND2 SOX13 RNASE4 OTUD4 IFNK ENSG00000268543 GPN2 TRIM38 ENSG00000230530 ENSG00000255551 NPAS3 PRMT5-DT GAS7 ENSG00000238225 TUBA1C KDELR1 RNA5SP502
PUDP ENSG00000268379 EHBP1-AS1 MRS2 UHMK1 LARGE1 TMEM26-AS1 ENSG00000257921 IL6R KRTAP2-4 PPP1R15B RRAD ENSG00000260735 SDHAP2 MSR1 LTB4R AL583722.3 ARHGEF4-AS1 PTN STIM2 HMX2 ENSG00000258230 ENSG00000214330 LINC01204 ANKRD18B
AC112503.1 ANTKMT LOC124900886 SLC7A11 ZNF248 VEZF1 SNX17 ENSG00000111780 ENSG00000231808 TAFA5 KMT2E URB2 ENSG00000222174 SNN NPNT LY96 AL365436.2 EEF1D EHBP1 AL513534.2 TAT-AS1 ENSG00000176933 ADAMTS14 RRS1-DT FAM66B
ENSG00000259347 RPS27A STK38 RALY AC125613.1 ENSG00000231612 CAP1P2 ENSG00000226200 HOXA10-HOXA9 BAIAP2-DT MBNL1-AS1 AGA-DT SCAF1 FIGN CUL7 SMIM19 ITPK1 MYLIP TRAJ26 RBBP8 FLI1 GPRC5B LOC100128093 KCNMA1-AS1 DRC3
YPEL2 MEX3B ZNF529-AS1 ENSG00000225046 LOC102723834 LINC01902 ENSG00000180071 SAP30-DT AC010776.2 NQO1 SPATA13-AS1 ENSG00000273249 SLC2A11 VPS52 LINC02759 MIR7-3HG PARP6 HSPA1B AC011815.1 CDKL4 AC026495.1 MYO15B C11orf97 LOC124902769 GCA
ENSG00000272752 UBE3A CCNY SLC52A3 CTDP1-DT RPS23P8 AC011586.1 ENSG00000280219 DTX4 ZNF24 AC112907.3 YPEL4 ENSG00000269941 LIMA1 CAVIN3 AC040174.1 ENSG00000225715 LOC101927089 RPS11 JAG1 SHPK AL110504.1 EAF1 FOSB ENSG00000254976
ENSG00000228288 SHANK2 AC007552.2 ENSG00000225664 ENSG00000265936 AC099313.1 PTPRD ACAD11 MASCRNA RUBCN PEX11G HAR1B LINC02028 WNK3 NAA30 TNFRSF25 MIR376C ENSG00000279900 AC008763.1 PSMA8 DUSP28 ENSG00000196605 SCML1 CAMK1 MOB1B
FAM81B HMGXB4 TMEM167B COL14A1 AC018716.1 ELK4 ENSG00000269533 LINC03143 AKAP10 ALOX12B SLC35A2 ENSG00000228638 ARPC3 CDH13-AS2 ENSG00000224273 TRIM24 DNAJB9 ENSG00000197536 GSDMD ENSG00000258944 RNASET2 SMIM5 VPS18 RNF144B LINC01205
GPR176-DT ARPC4-TTLL3 ENSG00000279534 NUSAP1 TAF12 RNU6-722P ZCCHC9 LINC01091 AC022182.1 GPAT3 CRBN POLR3D HPD GPX7 HS6ST2 ANKMY2 SCARNA17 LINC00240 CCDC159 CHMP4C ENSG00000213440 UQCRH STX17 MVP ZNF84-DT
ENSG00000272853 OR1L6 RORA MTCO3P5 ZRANB3 AC114956.3 SIPA1L1-AS1 HPCAL1 ZNF701 MIP HJURP MAP7D3 ENSG00000250622 PDAP1 MOSPD2 AL359237.1 DECR1 PLCB3 GCH1 AL589739.1 CDC37L1-DT OPRM1 RAET1E ADCY6 HBG2
C4orf46 CCSAP LINC02517 NEMF COMMD4 HOTAIR SF3A2 TMC4 MOB2 WNT10B SZRD1 ENSG00000282682 TSKU-AS1 SERAC1 CAMTA2 PAX8-AS1 RSPO2 ENSG00000242186 MANEA ENSG00000177197 ARHGEF38 ZKSCAN3 BARHL2 VTN RNA5SP28
RNF213-AS1 AC007390.2 AC113398.2 ZRANB2-DT RNF2 ENSG00000148362 ENSG00000212127 MIR5699 SLC67A1 GKAP1 LINC01022 B4GALT5 ARMCX5 ENSG00000279692 SCIN ERP27 BDNF AC243830.2 OOSP2 ENSG00000259088 PELATON CLPP SH3GLB2 MIR4533 HCN1
KRTAP10-12 ENSG00000273259 CPSF7 NACA4P SLC39A9 CEP63 INTS8 CCKBR OR7A1P EFCAB6-DT SYT9 COG8 ENSG00000272524 ENSG00000281781 ITGA2B SLC45A1 LRRC37A17P PSMD3 ZKSCAN4 AL353803.2 RNU6ATAC ENSG00000249515 EVI5L AC104984.1 SLC66A1LP
EXOC6B RHOBTB1 RN7SL221P RPL21P51 CCDC80 LINC02286 AL022323.3 SCAND3-AS1 SERTAD1 AL445645.1 FOSL2 ENTPD6 MYH9 NSUN3 SPEN-AS1 ENSG00000253695 NCEH1 NSG2 DTD1 LAPTM5 RABEP1 CCDC69 CCDC24 TRIM41 SLC16A10
THUMPD2 ISCA2 TBX21 RBM18 TAS2R46 ENSG00000215440 ZNF514 ENSG00000224858 RPL9P14 ENSG00000270149 NAA20 LINC00989 INSYN1 MCMBP SNRPB PAN2 AL590666.3 ENSG00000234967 FBXL20 TSC22D1 MIR5093 CLDN9 RBP7 GNB4 KRTAP9-1
TP53 ENSG00000223797 CYP4V2 ENSG00000249540 PSG10P TRAP1 STAG3 PHF5A RGS14 MRPS15 AFG3L1P RINL TTC22 ENSG00000266473 TBC1D2B RNU6-426P AC145285.3 SNHG17 ENSG00000266202 MARCHF10-DT RPL11 LINC02851 S100B C16orf96 EMBP1
ABCA17P NOPCHAP1 AC015795.1 ENSG00000259477 ENSG00000269476 PRKD1 AC099681.3 C8orf34-AS1 BPIFA4P OR4F14P PDP1 RBBP5 CENPH AC109992.2 SOCS7 AL022313.4 MTND3P19 ENSG00000250600 LINC01884 FMNL3 ENSG00000273933 ZNF85 BAIAP2L1 KCNF1 BRD1
TMEM143 MTND2P41 KRTDAP STX2 CYP27B1 SLC26A9 ZIC3 PLPP3 ENSG00000275294 AC139530.1 IGHV3-76 RASA1 OR7E23P LOC124902727 RPLP0P11 OXSM AL513190.1 KMT5B C3 AC103702.1 LINC00327 LIFR PRKDC CPNE2 ENSG00000283619
SP6 ZNF391 AC009336.2 ENSG00000279176 AC005779.2 NDUFA2 TM4SF1-AS1 ENSG00000275437 LINC01339 LITATS1 CD47 LOC124900490 HPS6 ENSG00000260274 SEC24B-AS1 MCPH1 ENSG00000179342 MIR378E UGDH-AS1 SUPT16H SYN3 ENSG00000235674 LOC101927237 VTA1 IMPDH1
PDE8B ENSG00000249057 HIBADH ZNF442 PPP3CB PPP2R5D LINC02251 ENSG00000159712 ENSG00000233934 PTPRF AC010336.1 MRPS16 ENSG00000232228 ENSG00000235416 FAM168A ENSG00000279717 PGBD4 LOC105377862 SKIC2 DNAJC7 ASIP GAS5 CXCL12 LINC01108 ENSG00000259917
AC010654.1 FOXD2-AS1 PHOX2B TBCA PATL1-DT RNA5SP373 PRAME FAM47E ENSG00000249846 KTN1-AS1 BATF3 AC026726.1 KRT38 ZNF555 TMEM229B ENSG00000248942 PREX2 ZNF579 ZBTB22 AC006299.1 ZNF69 GCC1 ZNF8 TTC12 AC135048.2
RARRES1 DNAAF3 ENSG00000266728 AL451069.2 ITGB5 ZC3H7B RB1CC1 DYRK2 CHN2 ITGAX LINC01109 RAD9B LINC01126 RPL6P24 C6orf47 EDEM3 ELF1 AC137630.3 SP1 MESD MGAM TMTC2 FIBIN SYP SP4
ENSG00000246627 PER1 SH2D3C CROCC ENSG00000267140 SAMD13 PFKM ENSG00000226355 DENND2A C6orf15 MIR3929 STK11 FARSA RPL27 FCHO2 SCML2 NFKBIL1 ENSG00000280320 KLK1 CST11 TEAD3 RNF103 PLEKHA5 PRSS30P HOXA6
CLDN16 NEK4P2 SOCS2-AS1 SRSF12 ENSG00000259171 ENSG00000255065 AC005154.3 CHPT1 HTR4 OR2AT4 CFAP298 NBR2 TIAM1 MAP3K14 PCDHGB5 KBTBD2 AC005606.2 RBM8A FRAS1 ENSG00000197670 AC022509.3 IL1R2 APPBP2 SLC25A30 PAK2
MAP1LC3C ASS1P9 TLL2 ENSG00000278334 EVI5 ZSWIM1 MMS19 AMOTL1 NDUFAF1 RGCC PDCD6IPP2 RAET1E-AS1 ASPM SDCBP2-AS1 VPS13B GNG10 UGCG ZYG11B ENSG00000276064 LTC4S ENSG00000260000 AL627171.1 SCARNA2 ENSG00000255900 ENSG00000244159
FAM78A ENSG00000224758 TUBB6 CFAP73 DPY19L3 ACRBP PGS1 NXPE3 SLN H3-4 AP003438.1 AP000893.2 ENSG00000241532 ENSG00000225746 RN7SKP8 TXLNB LINC01435 RNU4-39P MIR1225 ENSG00000277124 NXT1 COPZ1 WDR87 RNA5SP242 UQCR11
TESK1 AC007655.1 WRAP73 SLC38A4 ENSG00000263620 ZBTB9 MIR7974 RNA5S11 TUBB8P1 EGR1 FERRY3 PRAC2 AC092490.2 NOSTRIN AK4 OSBPL1A PRKX DHRS7B STARD3NL AC116035.1 DMC1 KATNB1 DMTF1 PSMB6 DR1
GRIN3A TBC1D15 MIR205HG USF1 IRF2BP2 ANKUB1 ENSG00000257523 RITA1 C5orf22 MCM8 ANKHD1-EIF4EBP3 DLG4 MCM3AP-AS1 ENSG00000270775 DYDC2 STAM MRPL58 SCAND3 ILRUN ISG20L2 ENSG00000237757 TMEM184C AC020928.2 ENSG00000266824 RN7SL551P
ENSG00000261588 CARMIL2 ZNF532 ABCC3 PLA2G7 MIR7-3 FAM217B GFRA3 BTG2 LINC02653 ZMIZ1-AS1 HSD17B12 CYB5A LINC02716 R3HDM2-DT CA5BP1 DTWD2 TUBAP6 SNRNP200 ZNF652 UBE2Q1 AL161757.2 ENSG00000254906 ATP6V1A RN7SL418P
SNAP47 NRROS RNU6-433P SETDB2 RAVER2 ADGRL3 KLK8 ENSG00000236540 TMSB10 ENSG00000260285 SPART-AS1 RN7SL443P SLC8A3 FPGS MYO6 ENSG00000256310 JMJD4P1 OR6E1P USP7 ENSG00000225138 MAPKAP1 MOB3A TBCB COBLL1 MEMO1
PPM1H CFAP418 PYDC1 C10orf143 AC078802.1 PLCD3 GZMM ENSG00000223867 H2BC12 LINC02018 GADD45G ZNF8-DT MYOM2 ENSG00000229351 SCD PDE6B NTN5 ZNF71 ENSG00000279711 CLN8 ENSG00000249129 APTX GRM5 ENSG00000222515 PPP1R42
GOLGA7 DDX18P3 TUBB8 ZNF814 LOC100422399 CENPV HHIPL1 SLFN12L TIMM21 ENSG00000237106 LOC100533631 RASAL2 SRRD SULT1A2 NDUFS7 YWHAEP7 TMEM178B AP003096.1 TWF2-DT PIGP HIPK3 PTGES3L-AARSD1 TCEANC2 VGLL2 TCTN1
RPL23AP78 AC064807.3 USP39 ENSG00000228236 ENSG00000223528 SARAF ENSG00000272459 FOXB2 LYRM7 PDYN-AS1 SASS6 ENSG00000267740 SIVA1 A1BG-AS1 SLC2A4 RNU6-312P CCDC167 PYCARD AC048341.2 ENSG00000278919 AL137784.2 RNF10 PSME3 METTL14 RPL15
ZNF784 LINC02280 PLCB4 PHF11 RALB BTF3L4 AC092608.1 RBM25 TRBV11-1 RNU6-1247P TMEM51-AS1 CLCN6 TRIM59 RPL6P15 RNA5SP496 NCAPD2 CIMAP2 ATRNL1 PLEKHA8 CUL3 CRTC3-AS1 ENSG00000225446 RFC1 SS18L2 ARSG
GTPBP4 LUC7L AC026741.1 GTF2IP9 RNU6-328P TPRG1L LY75 ATP23 AC125421.2 LOC124907760 ENSG00000260908 ENSG00000242151 SLC2A13 LINC01635 LPGAT1 RC3H1-DT IGHV3-7 TLCD1 NR2E3 PSD LINC02150 PHC1 RNU6-915P FIRRE ZNF845
ENSG00000228709 AC022306.3 TMEM63B ATOH8 LHX1-DT AGBL4-AS1 PODNL1 AIRIM AC008434.1 COL5A2 ENSG00000276535 ENSG00000275871 AL136309.4 MADCAM1 UROS ANAPC7 AGPAT2 KLF4 ASF1B SYAP1 RBM27-POU4F3 SEL1L IKBKB LOC124903629 ENSG00000261606
